# RORA (RAR related orphan receptor A)

Organism: Homo sapiens
Source: ChEA3 tissue library, brain
Content: genes co-expressed with the factor in samples of this tissue

Co-expressed genes (300):
ITPR1 DNM3 PSD3 SCN2A SORL1 ADAM22 REPS2 AKAP11 ARFGEF3 GABRB2 RIMS1 FRRS1L LONRF2 CADM2 CACNB4 UNC13C KCNA2 STXBP5L NRXN1 CNTN1 PREPL MYO5A TMOD2 MAP3K5 NALCN
SLC7A14 MBNL2 RGS7BP GRM5 ACSL6 SLC24A2 FRMPD4 SLC4A10 SGIP1 STXBP5 NEGR1 DLG2 SYNE1 NR3C2 PDE4DIP PRKACB ARHGAP20 CLVS2 UNC80 ARHGEF12 GRIA2 GABRA1 ST8SIA3 SPTBN1 KCNMA1
SCN8A ARHGAP26 SV2B GLS CPEB3 NR1D2 DNAJC6 RYR2 GPRASP1 GABRG1 GABRA2 ANK2 ATXN1 PEX5L GABRA4 SCN1A IPCEF1 GRIN2A HIVEP2 CLIP4 SMARCA2 CAMK4 RAPGEF5 ADGRB3 ATP8A1
HCN1 GUCY1A2 NAPB DOCK3 GPR158 OGFRL1 CNKSR2 HLF ATP2B2 KRT222 GABRG2 KIF5C MICU3 SORBS1 ZNF483 ATP9A UBR3 SPARCL1 CLASP2 CALN1 NAP1L2 KCNQ5 KCNH1 PURA SECISBP2L
LSAMP TTLL7 SPTAN1 LMBRD2 DIRAS2 DOCK9 CALM1 KCND2 TLCD4 EPS15 MRTFB OPCML SLC8A1 SERINC1 FUT9 VPS13D ANK3 EFR3A HERC1 FRY GRM1 PJA2 DLGAP1 ERICH3 MYCBP2
PPP3CA GRAMD1B GAS7 PPM1A GAD2 SYT16 KLF9 ZNF365 LRP1B CHIC1 TNR CPE SPHKAP PRUNE2 WDFY3 NEBL KCNA1 PLCXD3 MTURN CHL1 RGS7 MYRIP PEG3 SPTB SAMD12
PLCB1 NCOA7 ATP2B1 ARHGEF9 CDKL5 LRRK2 AJAP1 INPP4A SYT11 PTPRT DGKI LDLRAD4 TRIM2 TRHDE STEAP2 KCTD16 FAM169A OXR1 AK5 PPP3R1 HPCAL4 SNAP25 GRIK2 PRKCB PDZD2
BLTP1 DGKG PCLO GDA ARHGAP21 KIAA0513 ARAP2 MAPK1 KCNC2 TACC1 FAM135B SLC1A2 PRKAR1A NTRK3 CACNA1E PCDH9 CLCN4 SNAP91 IGIP PRKCE RAPGEF4 KCNB1 DTNA CREG2 ZFYVE9
LRRC7 KCNS2 KIF1B DST VPS13C VSNL1 ATP8A2 PLPPR4 UNC13A GUCY1B1 CDYL2 NECAB1 SPOCK3 DCLK1 SHC3 MAP2 DOCK4 ATP2B3 PIK3R1 HECW2 NSF DNAJB14 GRIA3 SYNPR MAP1A
CAMSAP2 RAB3C HSPA12A PPP1R16B GPR179 ZNF25 VSTM2A IDS PTPN11 MEF2C PNMA2 PRNP SYT1 CPEB4 UHMK1 JAKMIP1 PPP1R12B AKT3 NIPAL3 C11orf87 KCNAB1 RABGAP1L LANCL1 TLL1 CDK14
ZYG11B LYST DMXL2 ABCA5 ATRNL1 ANKS1B HTR5A FMN1 SYN2 DOK6 MCTP1 LPGAT1 PTPRR YWHAG KIAA1549L BMPR2 RBFOX1 KIF3A KCNK1 SGTB HECTD4 GRIN2B CCSAP ST8SIA5 NFAT5
BEND6 OPTN GPM6A MCF2L2 MAPK10 ELMOD1 ARHGAP32 RTN4 ASTN1 PPFIA2 XK EIF4A2 PPM1H LNPEP EPHA6 ATP13A4 RALGAPA1 FBXW7 SPTBN2 TRIM23 KBTBD11 MFSD6 AQP4 VWC2 KIAA0319
